# PLAG1 (PLAG1 zinc finger)

Organism: Homo sapiens
Source: ChEA3 tissue library, osteoblast
Content: genes co-expressed with the factor in samples of this tissue

Co-expressed genes (300):
PLEKHA1, LMBRD1, AMZ2P1, NDFIP1, VAMP4, CCDC121, TXNIP, GINM1, DPY19L4, SLC35A1, FAM8A1, RBMS1, INSIG2, DISP1, IFNAR1, RP4-816N1.8, PRMT2, KBTBD7, FBXO42, TCF7L2, KLHDC1, ZFP2, SGCB, RNF103, TRIQK,
MUC1, BTRC, MARCHF6, AMY2B, ERP44, DIXDC1, ZMAT3, CDC50A, PCDH12, ARL6IP5, POLI, PTPRA, TTC17, C6orf89, TMEM47, ZFTA, ZDHHC17, SLC9D1, CCDC39, SESN3, RNASE4, OVGP1, IL3RA, RCBTB2, BIVM,
CTD-2623N2.3, PLPP1, PTPRM, RTN3, SAMD8, HTRA1, ARHGEF37, ARL6, ARHGAP5, GPX8, TMEM59, ABCA3, UBXN4, PDE8B, SOS1, ITM2B, GSTA4, RBMXP4, TRPC1, CASTOR1, ATP6AP2, TAS2R5, TSPAN3, LANCL1, ZNF404,
SGK2, NAALADL2, PIWIL4, RP11-339B21.8, TMEM168, PROX2, TM9SF2, FBN1, KLHDC2, RNF170, RGS11, MFAP4, IQSEC1, NAPEPLD, ZNF610, SERINC1, RPS18P9, PGAP1, PROSER2, MMAA, LEPROT, FPGT, TOR1AIP1, ODR4, SLC44A2,
ZFP90, UBTD2, RNF139, PRKAR1A, SLC35A5, TOB1, WASL, SLC25A36, COL21A1, CFAP44, FSTL1, SAXO4, CEP126, HCFC2, RP11-795F19.5, PCNX1, MKX, ZNF540, CEPT1, LRRC37A17P, REEP5, THRB, PJA2, IGF1R, DMTF1,
ITFG1, AC026348.1, PCYOX1, BMI1, MPPE1, ERICH2, HEATR5A, BMPR2, PJVK, IGFBP5, FBXL7, MOSMO, GTF2I, KLHDC9, ZDHHC14, AMACR, CCPG1, PDCD4, ECM2, FOXD4L5, ARID4A, TMEM106B, KLHL29, LAPTM4A, MASP2,
TRAM1, CCDC146, TMEM50B, ABCA8, WLS, MKRN1, PPP1R3C, KCNT2, RP11-49C9.2, ADAMTSL5, ACTRT3, ABCB6, MYLK4, PREPL, DEGS2, ZNF248, CERS6, TM9SF3, CD46, CD164, FEZ1, DCAF10, IKZF2, SSBP2, TMEM184C,
ZNF181, FAM131B, GTF2IP4, OMD, MEX3C, ZNF10, RUNX1, KLF3, LRRC8D, VLDLR, PXYLP1, RBL2, MEGF9, FAM13C, RP1-290F12.3, TMEM87A, ATP11B, PALM, ZNF449, UBE2H, ZBED3, CARF, SPRY3, RP11-310H4.6, RARA,
SPPL2A, SERPINI1, GABPA, PCMTD2, RAB40A, SIX4, METTL14, VAMP2, PKN2, ZNF302, TMEM245, ZNF84, MFAP5, ARHGEF10, IZUMO4, FCHO2, LPGAT1, LAMB2, FHL1, CDON, HGSNAT, TMEM9B, WASF3, NAB1, INSRR,
KIAA0232, EIF4A2, HECTD2, DPP8, ABHD13, NUMBL, IFT80, PIAS1, COL4A4, CLEC3B, ZBTB26, FYRD1, MTMR10, ADCY6, CATSPERE, PHKB, PRDM11, DIPK2A, RNF19A, CMTM3, CPD, NALCN, TDRD6, ZC3H7A, PSEN1,
WBP1L, FBXL3, FMOD, LMBRD2, ATRN, CAPN7, ZBTB1, GLG1, LRRC49, TMEM167B, ZFP28, B3GALT4, NKAIN2, LRRN4CL, RCAN2, PLCL1, CD81, AHCYL2, RASSF2, ZNF420, SUSD6, NPR2, DDR1, CFAP70, GAGE10,
CLCN3, RP11-30L15.4, RNPC3, ZSCAN21, PKMP3, JAZF1, HSPG2, SMIM14, PPM1A, CCDC80, ATF6, PLCE1, ZMYM5, BBS2, MTARC2, MAP2K5, SMARCA2, OLFML2A, GOLGA6L5P, IL1RAP, RCOR3, CLCC1, RIC1, RP11-43F13.1, ADAMTSL4
